excitatory synapse
Xenopus tropicalis, Gene Ontology annotations

A synapse in which an action potential in the presynaptic cell increases the probability of an action potential occurring in the postsynaptic cell.

Identifier: GO:0060076
Parent terms: is a synapse
Aspect: cellular component
Evidence codes: IBA biological aspect of ancestor

Genes annotated directly: is active in, IBA (4):
slc17a6, slc17a7, slc17a8, syndig1
